Set: PMC4508762 F3
Species: Homo sapiens
Database: Enrichr library PFOCR Pathways 2023
Study: PMC4508762
Set type: genes read from a pathway figure of a published paper
Resource: https://pfocr.wikipathways.org/

Genes (12):
LEP, RBX1-PS, CER1, APC, SMAD3, SIAH1, STOM, WIF1, SMAD4, RBX1, NLK, ROCK2
